NDUFC1 (Homo sapiens): relations recorded in curated interaction databases

NDUFC1 interacts with MAX (BIND) [PMID 12808131]; TAF1 (BIND) [PMID 12808131]; TNIP2 (BioGRID) [PMID 27609421].
NDUFC1 is affected by FAD (IntAct) [PMID 14681455, 16756485, 16828051, 24344204, 30030361]; FMN(3-) (IntAct) [PMID 14681455, 16756485, 16828051, 24344204, 30030361]; Fe2S2 iron-sulfur cluster (IntAct) [PMID 14681455, 16756485, 16828051, 24344204, 30030361]; Fe4S4 iron-sulfur cluster (IntAct) [PMID 14681455, 16756485, 16828051, 24344204, 30030361]; iron-sulfur cluster (IntAct) [PMID 14681455, 16756485, 16828051, 24344204, 30030361].
NDUFC1 is in a complex with MT-ND1 (IntAct/CORUM) [PMID 12611891, 14681455, 15317750, 16756485, 16828051, 24344204 and 1 more]; MT-ND2 (IntAct/CORUM) [PMID 12611891, 14681455, 15317750, 16756485, 16828051, 24344204 and 1 more]; MT-ND3 (IntAct/CORUM) [PMID 12611891, 14681455, 15317750, 16756485, 16828051, 24344204 and 1 more]; MT-ND4 (IntAct) [PMID 14681455, 16756485, 16828051, 24344204, 30030361]; MT-ND4L (IntAct/CORUM) [PMID 12611891, 14681455, 15317750, 16756485, 16828051, 24344204 and 1 more]; MT-ND5 (IntAct/CORUM) [PMID 12611891, 14681455, 16756485, 16828051, 24344204, 30030361]; MT-ND6 (IntAct/CORUM) [PMID 12611891, 14681455, 15317750, 16756485, 16828051, 24344204 and 1 more]; NDUFA1 (IntAct/CORUM) [PMID 12611891, 14681455, 15317750, 16756485, 16828051, 24344204 and 1 more]; NDUFA10 (IntAct/CORUM) [PMID 12611891, 14681455, 15317750, 16756485, 16828051, 24344204 and 1 more]; NDUFA11 (IntAct/CORUM) [PMID 12611891, 14681455, 16756485, 16828051, 24344204, 30030361]; NDUFA12 (IntAct/CORUM) [PMID 12611891, 14681455, 16756485, 16828051, 24344204, 30030361]; NDUFA13 (IntAct/CORUM) [PMID 12611891, 14681455, 16756485, 16828051, 24344204, 30030361]; NDUFA2 (IntAct/CORUM) [PMID 12611891, 14681455, 16756485, 16828051, 24344204, 30030361]; NDUFA3 (IntAct/CORUM) [PMID 12611891, 14681455, 15317750, 16756485, 16828051, 24344204 and 1 more]; NDUFA4 (CORUM) [PMID 12611891]; NDUFA5 (IntAct/CORUM) [PMID 12611891, 14681455, 16756485, 16828051, 24344204, 30030361]; NDUFA6 (IntAct/CORUM) [PMID 12611891, 14681455, 15317750, 16756485, 16828051, 24344204 and 1 more]; NDUFA7 (IntAct/CORUM) [PMID 12611891, 14681455, 16756485, 16828051, 24344204, 30030361]; NDUFA8 (IntAct/CORUM) [PMID 12611891, 14681455, 15317750, 16756485, 16828051, 24344204 and 1 more]; NDUFA9 (IntAct/CORUM) [PMID 12611891, 14681455, 15317750, 16756485, 16828051, 24344204 and 1 more]; NDUFAB1 (IntAct/CORUM) [PMID 12611891, 14681455, 16756485, 16828051, 24344204, 30030361]; NDUFB1 (IntAct/CORUM) [PMID 12611891, 14681455, 16756485, 16828051, 24344204, 30030361]; NDUFB10 (IntAct/CORUM) [PMID 12611891, 14681455, 16756485, 16828051, 24344204, 30030361]; NDUFB11 (IntAct/CORUM) [PMID 12611891, 14681455, 16756485, 16828051, 24344204, 30030361]; NDUFB2 (IntAct/CORUM) [PMID 12611891, 14681455, 16756485, 16828051, 24344204, 30030361].
NDUFC1 is in a complex with NDUFB3 (IntAct/CORUM) [PMID 12611891, 14681455, 16756485, 16828051, 24344204, 30030361]; NDUFB4 (IntAct/CORUM) [PMID 12611891, 14681455, 16756485, 16828051, 24344204, 30030361]; NDUFB5 (IntAct/CORUM) [PMID 12611891, 14681455, 16756485, 16828051, 24344204, 30030361]; NDUFB6 (IntAct/CORUM) [PMID 12611891, 14681455, 16756485, 16828051, 24344204, 30030361]; NDUFB7 (IntAct/CORUM) [PMID 12611891, 14681455, 16756485, 16828051, 24344204, 30030361]; NDUFB8 (IntAct/CORUM) [PMID 12611891, 14681455, 16756485, 16828051, 24344204, 30030361]; NDUFB9 (IntAct/CORUM) [PMID 12611891, 14681455, 16756485, 16828051, 24344204, 30030361]; NDUFC2 (IntAct/CORUM) [PMID 12611891, 14681455, 16756485, 16828051, 24344204, 30030361]; NDUFS1 (IntAct/CORUM) [PMID 12611891, 14681455, 16756485, 16828051, 24344204, 30030361]; NDUFS2 (IntAct/CORUM) [PMID 12611891, 14681455, 16756485, 16828051, 24344204, 30030361]; NDUFS3 (IntAct/CORUM) [PMID 12611891, 14681455, 16756485, 16828051, 24344204, 30030361]; NDUFS4 (IntAct/CORUM) [PMID 12611891, 14681455, 16756485, 16828051, 24344204, 30030361]; NDUFS5 (IntAct/CORUM) [PMID 12611891, 14681455, 15317750, 16756485, 16828051, 24344204 and 1 more]; NDUFS6 (IntAct/CORUM) [PMID 12611891, 14681455, 16756485, 16828051, 24344204, 30030361]; NDUFS7 (IntAct/CORUM) [PMID 12611891, 14681455, 16756485, 16828051, 24344204, 30030361]; NDUFS8 (IntAct/CORUM) [PMID 12611891, 14681455, 16756485, 16828051, 24344204, 30030361]; NDUFV1 (IntAct/CORUM) [PMID 12611891, 14681455, 16756485, 16828051, 24344204, 30030361]; NDUFV2 (IntAct/CORUM) [PMID 12611891, 14681455, 16756485, 16828051, 24344204, 30030361]; NDUFV3 (IntAct/CORUM) [PMID 12611891, 14681455, 16756485, 16828051, 24344204, 30030361].